SOCS7
Homo sapiens, Harmonizome dataset Pathway Commons Protein-Protein Interactions

suppressor of cytokine signaling 7.  (NCBI Entrez Gene Database, 30837)

Link: http://www.ncbi.nlm.nih.gov/gene/30837
Set type: interacting protein
Association: protein-protein associations from low-throughput or high-throughput protein-protein interaction data
Measurement: association by data aggregation

Genes (19):
ABI1, CUL5, EGFR, GRB2, IRS2, IRS4, JAK1, JAK2, NCK1, PIK3R1, PIK3R2, PLCG1, SEPTIN2, SEPTIN6, SORBS3, STAT3, STAT5A, TUBA1A, TUBB4B
